Organism: Xenopus tropicalis
Source: Gene Ontology annotations
Aspect: molecular function
Evidence codes: IBA biological aspect of ancestor; IEA electronic annotation

Genes annotated directly (3):
- LOC101734916 (nucleolar transcription factor 1-A): enables, IBA
- rrn3: enables, IEA; IBA
- ubtf (upstream binding transcription factor): enables, IBA

GO term: RNA polymerase I general transcription initiation factor activity
A general transcription initiation factor activity that contributes to transcription start site selection and transcription initiation of genes transcribed by RNA polymerase I. Factors required for RNA polymerase I transcription initiation include upstream activation factor (UAF), core factor (CF), TATA binding protein (TBP) and RRN3. In all species characterized, RNA polymerase I transcribes a large polycistronic transcript that is processed into several mature rRNAs (3 or 4 depending on the species), including the large subunit rRNA (28S in humans), the small subunit rRNA (18S in humans), as well as one or two additional smaller rRNAs (the 5.8S rRNA in humans). In most species, this large rRNA transcript is the sole product of RNA polymerase I. However there are rare exceptions, such as Trypanosoma brucei, where RNA polymerase I also transcribes certain mRNAs.
Identifier: GO:0001181
Synonyms: general RNA polymerase I transcription factor activity; RNA polymerase I transcription general initiation factor activity
Parent terms: is a general transcription initiation factor activity
